# KARPAS-620

Organism: Homo sapiens
Source: Harmonizome dataset COSMIC Cell Line Gene CNV Profiles
Set type: cell line
Association: gene-cell line associations by copy number variation of gene across cell lines
Measurement: copy number variation by microarray

cell line derived from haematopoietic_and_lymphoid_tissue (Cancer Cell Line Encyclopedia)

Low copy number (7):
NSFP1 FAF1 CDKN2C IGHD ZNF705A FAM66A LOC649352
